# HP_ABNORMAL_ANTIHELIX_MORPHOLOGY

Organism: Homo sapiens
Source: MSigDB 2026.2.Hs, Human Phenotype Ontology

Abnormal antihelix morphology. An abnormality of the antihelix. [https://orcid.org/0000-0002-0736-9199]

Members (45):
SCNM1 EVC RAB3GAP1 WAC KAT6A POR EFTUD2 SALL1 TCF3 WBP4 FIG4 TWIST1 RNU4-2 AP4E1 FGFR3 BICRA RAB3GAP2 ZSCAN10 EVC2 TOR1A RERE CREBBP KAT6B NUP188 FGFR2
RBM10 STEEP1 NR2F1 RAB11B PYCR2 MGAT2 CTNNB1 AASS GLI2 FLNA SEPHS1 FOXG1 KCTD1 RPL10 SLC16A2 PGAP1 KDM2B PIGN XYLT2 RECQL4

Exact source: HP:0009738
